Organism: Mus musculus
Source: Gene Ontology annotations
Aspect: biological process
Evidence codes: IDA direct assay; IEA electronic annotation; ISO sequence orthology

Genes annotated directly (3):
- Apoa5 (apolipoprotein A-V): involved in, IEA; ISO
- Apoc2 (apolipoprotein C2): involved in, IEA; ISO
- Gpihbp1 (GPI-anchored HDL-binding protein 1): involved in, IDA PMID:19542565

GO term: positive regulation of very-low-density lipoprotein particle remodeling
Any process that increases the rate, frequency or extent of very-low-density lipoprotein particle remodeling. Very-low-density lipoprotein particle remodeling is the acquisition, loss or modification of a protein or lipid within a very-low-density lipoprotein particle, including the hydrolysis of triglyceride by hepatic lipase or lipoprotein lipase and the subsequent loss of free fatty acid.
Identifier: GO:0010902
Synonyms: positive regulation of very-low-density lipoprotein particle remodelling; positive regulation of VLDL remodeling; positive regulation of VLDL remodelling
Parent terms: is a regulation of very-low-density lipoprotein particle remodeling; is a positive regulation of cellular component organization; is a positive regulation of multicellular organismal process
Regulates: positively regulates very-low-density lipoprotein particle remodeling
